Signature: StemCell_Wagner04_26genes
Species: Homo sapiens
Database: GeneSigDB
Description: Table 1. Genes up-regulated more than 2-fold in the CD34+/CD38- fraction versus CD34+/CD38+ The Log2 ratios of (CD34+/CD38-) to (CD34+/CD38+) were the average values of 4 hybridizations in 2 experiments. Error estimate is given as SD. Probability of differential gene expression in relation to all high-quality signals was determined with the Student t test. Accession numbers from GenBank are provided. * P < .005. † P < .05. ‡ P < .0005.
Tissue: Stem Cell
Study organism: Human
Platform: Custom cDNA Array
Source paper: PMID 15090461, Table11

Genes (22):
ANK3 ANKRD23 CACHD1 EMCN ESAM FXYD2 GASK1B H2BC21 HOPX IGF2 KCNK17 LGALS2 LRRN1 NCKAP1 PFN2 PRDM1 PRSS1 RBPMS SPAG9 SPP1 STMN2 ZNF532
